regulation of neuron projection development
Caenorhabditis elegans, Gene Ontology annotations

Any process that modulates the rate, frequency or extent of neuron projection development. Neuron projection development is the process whose specific outcome is the progression of a neuron projection over time, from its formation to the mature structure. A neuron projection is any process extending from a neural cell, such as axons or dendrites (collectively called neurites).

Identifier: GO:0010975
Parent terms: is a regulation of plasma membrane bounded cell projection organization
Regulates: regulates neuron projection development
Child terms with annotated genes: positive regulation of neuron projection development (42); negative regulation of neuron projection development (15); regulation of axonogenesis (31); regulation of dendrite development (13); regulation of neuron projection regeneration (31); regulation of axon guidance (35)
Aspect: biological process
Evidence codes: IEA electronic annotation; IMP mutant phenotype

Genes annotated directly (2):
- cbp-1 (Protein cbp-1): involved in, IMP (occurs in RID) PMID:25790851
- unc-3 (Transcription factor unc-3): involved in, IMP (occurs in RID) PMID:25790851

Genes annotated directly: involved in, IEA (4):
- cwn-1 (Protein Wnt-1)
- lin-44 (Abnormal cell lineage protein 44)
- pxn-2 (Peroxidasin homolog pxn-2)
- unc-104 (Kinesin-like protein unc-104)

Further genes annotated to more specific terms (88):
aex-3 bicd-1 cab-1 cebp-1 ced-10 clec-38 ddr-1 ddr-2 dhc-1 dli-1 dlk-1 dma-1 dnc-1 ebax-1 efa-6 efn-4 egl-20 egl-8 emb-9 ets-4 faah-1 fsn-1 glo-4 goa-1 grdn-1
hecw-1 hst-2 ida-1 ima-3 jnk-1 kin-20 kpc-1 lect-2 lin-18 mab-20 mak-2 max-2 mek-1 mig-1 mig-2 mkk-4 mlk-1 mnm-2 mnr-1 mom-5 ncx-9 ndk-1 nid-1 pak-1 pat-3
phip-1 plx-2 pmk-3 png-1 ppm-2 pxn-1 rab-3 rga-5 rig-6 rpm-1 sax-3 shc-1 slt-1 sqv-3 sup-17 svh-11 svh-2 tns-1 tpa-1 ttx-3 unc-116 unc-119 unc-31 unc-33 unc-37
unc-4 unc-40 unc-44 unc-5 unc-53 unc-6 unc-64 vab-1 vhp-1 Y34B4A.4 Y47G6A.5 Y92H12A.2 zag-1
